# Retinal progenitor cells

Organism: Mus musculus
Source: PanglaoDB
Organ: Eye
Germ layer: Ectoderm

Canonical markers (7):
- Hes1 (hes family bHLH transcription factor 1)
- Lgr5 (leucine rich repeat containing G protein coupled receptor 5)
- Msi1 (musashi RNA-binding protein 1)
- Notch1 (notch 1)
- Pax6 (paired box 6)
- Rax (retina and anterior neural fold homeobox)
- Sox9 (SRY (sex determining region Y)-box 9)

Other markers (6):
Calb2, Rho, Nefh, Sag, Six3, Six6
